Disease: neuritis
Species: Rattus norvegicus
Database: Alliance of Genome Resources disease annotations
Description: A general term indicating inflammation of a peripheral or cranial nerve. Clinical manifestation may include PAIN; PARESTHESIAS; PARESIS; or HYPESTHESIA.
Identifier: DOID:1803
Synonyms: neuritides; Peripheral Neuritides; Peripheral Neuritis; Polyneuritides; Polyneuritis; Sensory Neuritides
Parent terms: is a peripheral nervous system disease; is a neuropathy; is a Inflammation
Child terms with annotated genes: mononeuritis (146); brachial plexus neuritis (1)
Evidence codes: IDA direct assay; IEP expression pattern; IMP mutant phenotype

Associated genes (35):
- Foxp3 (forkhead box P3): marker, IEP PMID:30464413
- Havcr2 (hepatitis A virus cellular receptor 2): marker, IEP PMID:21784136
- Il5 (interleukin 5): implicated, IDA PMID:22310911
- Mmp7 (matrix metallopeptidase 7): marker, IEP PMID:9546322
- Nos2 (nitric oxide synthase 2): marker, IEP PMID:15144861
- Cav1 (caveolin 1): marker, IEP PMID:17234162
- Spp1 (secreted phosphoprotein 1): implicated, IDA PMID:15531104
- Dhodh (dihydroorotate dehydrogenase): implicated, IMP PMID:11522581
- Tlr9 (toll-like receptor 9): marker, IEP PMID:18434754
- Cx3cl1 (C-X3-C motif chemokine ligand 1): marker, IEP PMID:18448252
- Tlr2 (toll-like receptor 2): marker, IEP PMID:19162137
- Il17a (interleukin 17A): marker, IEP PMID:19207263
- Cd40 (CD40 molecule): marker, IEP PMID:17188497
- Hif1a (hypoxia inducible factor 1 subunit alpha): marker, IEP PMID:23603807
- Mmp9 (matrix metallopeptidase 9): marker, IEP PMID:9546322
- App (amyloid beta precursor protein): implicated, IDA PMID:28446186
- Dcc (DCC netrin 1 receptor): marker, IEP PMID:16337279
- Anxa1 (annexin A1): marker, IEP PMID:10603033
- Rhoa (ras homolog family member A): marker, IEP PMID:17367505
- Aif1 (allograft inflammatory factor 1): marker, IEP PMID:15710454
- Cd14 (CD14 molecule): marker, IEP PMID:19162137
- Trem1 (triggering receptor expressed on myeloid cells 1): implicated, IDA PMID:28260057 | marker, IEP PMID:28260057
- Epo (erythropoietin): marker, IEP PMID:20361946
- Cx3cr1 (C-X3-C motif chemokine receptor 1): marker, IEP PMID:18448252
- Il1b (interleukin 1 beta): marker, IEP PMID:18400050
- Ptgs1 (prostaglandin-endoperoxide synthase 1): marker, IEP PMID:12916703
- Cd40lg (CD40 ligand): marker, IEP PMID:17188497
- Tlr4 (toll-like receptor 4): marker, IEP PMID:18434754
- Hmgcr (3-hydroxy-3-methylglutaryl-CoA reductase): implicated, IMP PMID:17286627
- Cd28 (Cd28 molecule): implicated, IMP PMID:12864982
- Epas1 (endothelial PAS domain protein 1): marker, IEP PMID:23603807
- Ptgs2 (prostaglandin-endoperoxide synthase 2): marker, IEP PMID:12916703
- Tnf (tumor necrosis factor): marker, IEP PMID:18400050
- Cd59b (CD59b molecule): marker, IEP PMID:10450801
- Ifnb1 (interferon beta 1): implicated, IDA PMID:10494101

Further genes annotated to more specific terms (141):
Abcc8, Abcc9, Agt, Akap12, Amigo3, Apoa1, Apoe, Bag1, Bdkrb1, Bdkrb2, Bdnf, Bloc1s2, C3, Ca3, Cacna1d, Cacna1h, Cacna1i, Capn1, Capn2, Casp12, Casp3, Casp7, Casp8, Cat, Ccl2,
Ccl5, Cdkn1b, Cers2, Cnr2, Comp, Crcp, Creb1, Crh, Crlf2, Cyp11a1, Cyp17a1, Dbn1, Egfr, Elavl4, Erbb2, Erbb3, Erbb4, Fas, Fgfr1, Fto, Fubp1, Gc, Gch1, Gdnf, Gfra1,
Gfra3, Gpx3, Grin1, Grin2b, Gsk3b, Hgf, Hmgb1, Hmox1, Hrh3, Hsd3b1, Icam1, Il10, Il1rn, Il6, Il6r, Jak1, Jam3, Jun, Kars1, Kcnc4, Kcnj11, Kcnj8, Lamp2, Lrp1, Mag,
Map2, Mc4r, Mir182, Mir21, Mir221, Mir222, Mir381, Mir96, Mpz, Mt1a, Mt2, Mt3, Mtor, Myh4, Nefh, Nefl, Nefm, Nf1, Nfkbia, Ngfr, Nlgn2, Nlgn3, Nmnat1, Nos1ap, Npy,
Nrg1, Nts, Oprl1, Oprm1, Pcna, Pcsk5, Pdgfra, Pdgfrb, Plat, Plau, Pmp22, Ppargc1a, Ptafr, Ptn, Qars1, Ran, Ranbp1, Rangap1, Rchy1, Reg3b, Rgma, Rgs3, Rgs4, Rpsa, Scn10a,
Septin9, Serpine1, Serpinf1, Sigmar1, Slc17a7, Slc17a8, Snw1, Sod1, Sox2, Src, Timp3, Tnfrsf1a, Tnfrsf1b, Trpv1, Tslp, Ttr
